Organism: Mus musculus
Source: Alliance of Genome Resources curated wild-type expression (part 1 of 5)
Aspect: anatomical structure
Further genes annotated only to more specific terms: 399

Genes expressed here (2524):
- Jup: (TS28, RT-PCR); (TS28, immunohistochemistry) PMID:8821035; 1 more
- Supt16 (SPT16, facilitates chromatin remodeling subunit): (TS22, RNA in situ) PMID:14681479
- Higd2a: (TS28, knock-in reporter) PMID:24194600
- Mkrn3: (TS23, RNA in situ) PMID:21267068
- Sstr4: (TS28, RT-PCR)
- Fgd1: (TS28, RT-PCR)
- Atp5pb: (TS22, RNA in situ) PMID:14681479
- Dpf2 (double PHD fingers 2): (TS22, RNA in situ) PMID:14681479
- Gpr34: (TS28, knock-in reporter) PMID:24194600
- Col1a2: (TS21, RNA in situ) PMID:20193675
- Enah: (TS23, RT-PCR) PMID:17904117
- Acvr1: (TS28, knock-in reporter) PMID:24194600; (TS20, RNA in situ) PMID:7577669; 1 more
- Pcdha7: (TS23, RNA in situ) PMID:21267068
- Itsn1 (intersectin 1 (SH3 domain protein 1A)): (TS22, RNA in situ) PMID:14681479
- Dnase1: (TS28, knock-in reporter) PMID:24194600
- Vwa8: (TS28, RT-PCR) PMID:29660410
- Gucy1b1: (TS23, RNA in situ) PMID:21267068; (TS22, RNA in situ) PMID:14681479
- Ace: (TS28, knock-in reporter) PMID:24194600; (TS28, RT-PCR)
- Phpt1: (TS28, knock-in reporter) PMID:24194600
- Mcts2: (TS20, RNA in situ) PMID:24063864; (TS23, RNA in situ) PMID:24063864
- Ptpro: (TS28, RT-PCR)
- Arf3: (TS22, RNA in situ) PMID:14681479
- Fdps: (TS22, RNA in situ) PMID:14681479; (TS23, RNA in situ) PMID:21267068
- Crat: (TS22, RNA in situ) PMID:14681479
- Faf1: (TS28, RT-PCR)
- Inf2: (TS28, knock-in reporter) PMID:24194600
- Slc11a1: (TS28, RT-PCR)
- Drd1: (TS22, RNA in situ) PMID:14681479; (TS28, RT-PCR)
- Prrx2: (TS20, RNA in situ) PMID:1680375; (TS22, RNA in situ) PMID:14681479
- Zfp36: (TS28, RT-PCR)
- Kif4: (TS21, RNA in situ) PMID:31616463; (TS22, RNA in situ) PMID:14681479; 1 more
- Serpinb1b: (TS23, RNA in situ) PMID:21267068
- Serpine2: (TS28, western) PMID:8306878; (TS28, northern) PMID:8306878
- Tcf21: (TS21, knock-in reporter) PMID:10944221
- Lap3: (TS22, RNA in situ) PMID:14681479
- Tnfsf10: (TS28, knock-in reporter) PMID:24194600
- AF357425: (TS27, northern) PMID:19264764
- Gpx1: (TS28, knock-in reporter) PMID:24194600; (TS22, RNA in situ) PMID:14681479
- Fh1 (fumarate hydratase 1): (TS22, RNA in situ) PMID:17626619; (TS22, RNA in situ) PMID:14681479
- Adipor2: (TS28, RT-PCR)
- Pla2g2c: (TS28, RT-PCR)
- Gap43: (TS21, immunohistochemistry) PMID:20109530; (TS27, immunohistochemistry) PMID:20109530; 4 more
- Nek7: (TS22, RNA in situ) PMID:14681479
- Casp3: (TS22, RT-PCR) PMID:25978185; (TS25, RT-PCR) PMID:25978185; 2 more
- Arglu1: (TS28, RT-PCR) PMID:30698747
- Tbx1: (TS19, RNA in situ) PMID:22972661
- Plk2: (TS22, RNA in situ) PMID:14681479
- Serpinb5: (TS28, RT-PCR)
- Cox7c: (TS22, RNA in situ) PMID:14681479
- Zfp516: (TS22, RNA in situ) PMID:14681479
- Ube2e1: (TS24, RNA in situ) PMID:22783725; (TS22, RNA in situ) PMID:22783725; 2 more
- Ptch1: (TS19, RNA in situ) PMID:10340755; (TS19, RNA in situ) PMID:9769173; 6 more
- Inhba: (TS20, RNA in situ) PMID:7821227
- Tmpo: (TS22, RNA in situ) PMID:14681479; (TS28, RT-PCR)
- Gpi1: (TS22, RNA in situ) PMID:14681479; (TS22, RNA in situ) PMID:17626619
- Memo1: (TS22, RNA in situ) PMID:12466854; (TS22, RNA in situ) PMID:14681479; 1 more
- Asb4: (TS23, RNA in situ) PMID:21267068; (TS22, RNA in situ) PMID:14681479
- Itga5: (TS28, RT-PCR)
- Smim11: (TS22, RNA in situ) PMID:14681479; (TS22, RNA in situ) PMID:12466854
- Cr1l: (TS28, RT-PCR)
- Acta1: (TS28, RT-PCR)
- Irx2: (TS22, RNA in situ) PMID:14681479
- Ankrd2: (TS28, RT-PCR) PMID:10873377
- Apbb2: (TS28, knock-in reporter) PMID:24194600
- Mid1ip1 (Mid1 interacting protein 1 (gastrulation specific G12-like (zebrafish))): (TS28, knock-in reporter) PMID:24194600
- Ccr5: (TS28, RT-PCR)
- Tor2a: (TS25, western) PMID:20015956
- Hsd3b6: (TS22, RNA in situ) PMID:14681479
- Calb2: (TS28, RT-PCR); (TS22, RNA in situ) PMID:14681479; 1 more
- Zdbf2: (TS28, RT-PCR) PMID:24589776; (TS27, RT-PCR) PMID:24589776
- Ryk: (TS28, RT-PCR); (TS22, RNA in situ) PMID:14681479
- Siah1b: (TS22, RNA in situ) PMID:14681479
- Wrnip1: (TS23, RNA in situ) PMID:21267068
- Col4a1: (TS20, RNA in situ) PMID:8359228; (TS28, RT-PCR); 1 more
- Ssu2: (TS28, RT-PCR) PMID:27680507
- Cbx1: (TS22, RNA in situ) PMID:14681479
- Med20: (TS26, RT-PCR) PMID:38690566; (TS28, RT-PCR) PMID:38690566; 1 more
- Rpsa: (TS28, RT-PCR)
- Chrna3: (TS23, RNA in situ) PMID:21267068
- Cyp26a1: (TS22, RNA in situ) PMID:14681479; (TS20, RNA in situ) PMID:22972661; 1 more
- Hlf: (TS22, RNA in situ) PMID:14681479
- Cnih3 (cornichon family AMPA receptor auxiliary protein 3): (TS22, RNA in situ) PMID:14681479
- Psmd12 (proteasome (prosome, macropain) 26S subunit, non-ATPase, 12): (TS23, RNA in situ) PMID:21267068
- Laptm4a: (TS28, RT-PCR)
- Lpar1: (TS28, RT-PCR); (TS20, RNA in situ) PMID:18924241
- Ca3: (TS22, RNA in situ) PMID:14681479
- Maoa: (TS22, RNA in situ) PMID:14681479
- Dgka: (TS22, RNA in situ) PMID:14681479
- Myf5: (TS27, RT-PCR) PMID:10669094; (TS25, RT-PCR) PMID:10669094; 6 more
- Ncoa1: (TS28, knock-in reporter) PMID:24194600
- Sned1: (TS21, knock-in reporter) PMID:33012048; (TS23, RNA in situ) PMID:21267068
- Adipor1: (TS28, RT-PCR)
- Frat2 (frequently rearranged in advanced T cell lymphomas 2): (TS22, RNA in situ) PMID:14681479
- Ccl9: (TS28, RT-PCR); (TS28, knock-in reporter) PMID:24194600
- Srm: (TS22, RNA in situ) PMID:14681479
- Cd22: (TS28, RT-PCR)
- Cavin2: (TS23, RNA in situ) PMID:21267068
- Akr1c14: (TS28, knock-in reporter) PMID:24194600
- Smim8: (TS28, knock-in reporter) PMID:24194600
- Cpd: (TS22, RNA in situ) PMID:14681479
- Slc41a1: (TS28, knock-in reporter) PMID:24194600
- Gsdme: (TS28, RT-PCR)
- Dtd1: (TS22, RNA in situ) PMID:14681479
- Psme1: (TS28, knock-in reporter) PMID:24194600
- Sarm1: (TS23, RNA in situ) PMID:21267068
- Slc29a1: (TS23, RNA in situ) PMID:21267068
- Ca12: (TS22, RNA in situ) PMID:14681479
- Pigv: (TS22, RNA in situ) PMID:14681479
- Fibin: (TS23, RNA in situ) PMID:21267068
- Mab21l2: (TS22, RNA in situ) PMID:10495284
- Gad2: (TS28, RT-PCR)
- Pla2g2f: (TS22, RNA in situ) PMID:14681479
- Mybbp1a: (TS22, RNA in situ) PMID:14681479
- Samd9l: (TS28, knock-in reporter) PMID:21412262
- Aurkb: (TS28, RT-PCR)
- Mef2c: (TS22, RNA in situ) PMID:14681479
- Frs2: (TS19, RNA in situ) PMID:15094036
- Ppp1r15a: (TS20, RNA in situ) PMID:12824288
- Afap1l2: (TS28, knock-in reporter) PMID:24194600
- Son: (TS22, RNA in situ) PMID:14681479; (TS22, RNA in situ) PMID:12466854
- Fpgs: (TS28, RT-PCR)
- Sqle (squalene epoxidase): (TS28, RT-PCR)
- Nme7: (TS23, RNA in situ) PMID:21267068; (TS22, RNA in situ) PMID:14681479
- Kmt5b: (TS23, RNA in situ) PMID:36897941; (TS24, RNA in situ) PMID:36897941
- Wif1: (TS22, RNA in situ) PMID:14681479
- Cd55: (TS28, RT-PCR)
- Lztr1: (TS22, RNA in situ) PMID:14681479
- Gnao1: (TS22, RNA in situ) PMID:14681479
- Lipa: (TS22, RNA in situ) PMID:14681479
- Prkca: (TS22, RNA in situ) PMID:14681479; (TS28, RT-PCR)
- Marcksl1: (TS22, RNA in situ) PMID:14681479
- Gas2: (TS23, RNA in situ) PMID:21267068
- C1qtnf7 (C1q and tumor necrosis factor related protein 7): (TS28, knock-in reporter) PMID:24194600
- Dsc2 (desmocollin 2): (TS28, RT-PCR)
- Psap: (TS28, RT-PCR); (TS22, RNA in situ) PMID:14681479
- H2bc4: (TS22, RNA in situ) PMID:14681479
- Prkcq: (TS28, RT-PCR); (TS28, knock-in reporter) PMID:24194600
- Chrm3 (cholinergic receptor, muscarinic 3, cardiac): (TS22, RNA in situ) PMID:14681479
- Mir503: (TS22, RT-PCR) PMID:27512039
- Atp13a2: (TS28, knock-in reporter) PMID:24194600
- Dram2 (DNA-damage regulated autophagy modulator 2): (TS28, knock-in reporter) PMID:24194600
- Ifnar2: (TS28, northern) PMID:11154225; (TS22, RNA in situ) PMID:12466854
- Lpar2: (TS20, RNA in situ) PMID:18924241
- Hadha: (TS22, RNA in situ) PMID:14681479
- Rspo1: (TS23, RNA in situ) PMID:17035101; (TS28, knock-in reporter) PMID:24194600
- Tor1a: (TS25, western) PMID:20015956; (TS27, western) PMID:16364897
- Mapkapk2: (TS28, RT-PCR)
- Disp2: (TS23, RNA in situ) PMID:21267068
- Spi1: (TS22, RNA in situ) PMID:14681479
- Bdp1: (TS22, RNA in situ) PMID:14681479
- Apom: (TS28, knock-in reporter) PMID:24194600
- B3galt2: (TS22, RNA in situ) PMID:14681479; (TS28, knock-in reporter); 1 more
- Eif3h: (TS21, immunohistochemistry) PMID:38200098
- Hccs: (TS28, RT-PCR)
- Mitf: (TS28, RT-PCR)
- Ahr: (TS23, immunohistochemistry) PMID:8589437; (TS21, RNA in situ) PMID:9545558; 1 more
- Prodh2: (TS22, RNA in situ) PMID:14681479
- Ctdspl: (TS28, knock-in reporter) PMID:24194600
- Pafah1b3: (TS28, RT-PCR)
- Nes: (TS23, RNA in situ) PMID:7720210; (TS23, RNA in situ) PMID:21267068
- Abcc4: (TS22, RNA in situ) PMID:14681479
- Slc35g1: (TS28, knock-in reporter) PMID:24194600
- Septin5: (TS22, RNA in situ) PMID:14681479; (TS28, knock-in reporter) PMID:24194600
- Uncx: (TS22, RNA in situ) PMID:14681479
- App: (TS22, RNA in situ) PMID:12466854; (TS22, RNA in situ) PMID:14681479
- Calr: (TS25, western) PMID:20015956
- Kdm5b: (TS22, RNA in situ) PMID:14516692
- Adss1: (TS28, RNase protection) PMID:8798436; (TS23, RT-PCR) PMID:17904117; 1 more
- Pgm2: (TS22, RNA in situ) PMID:14681479
- Ugdh (UDP-glucose dehydrogenase): (TS22, RNA in situ) PMID:14681479
- Grid1: (TS28, RT-PCR)
- Elk1: (TS22, RNA in situ) PMID:14681479
- Fkbp5: (TS28, RT-PCR)
- Kcna5: (TS23, RNA in situ) PMID:21267068
- Fnta: (TS28, knock-in reporter) PMID:24194600; (TS28, RT-PCR)
- Sdha: (TS22, RNA in situ) PMID:14681479; (TS22, RNA in situ) PMID:17626619
- Bag1: (TS28, RT-PCR)
- Kcnj3: (TS28, RT-PCR); (TS28, knock-in reporter) PMID:24194600
- Myh11 (myosin, heavy polypeptide 11, smooth muscle): (TS28, RT-PCR)
- Cd163: (TS28, knock-in reporter) PMID:24194600
- Nos2 (nitric oxide synthase 2, inducible): (TS28, RT-PCR)
- Adcy4: (TS22, RNA in situ) PMID:14681479; (TS28, RT-PCR)
- Utrn: (TS28, RT-PCR)
- Efnb2: (TS22, immunohistochemistry) PMID:8947026
- Ntn1: (TS23, RNA in situ) PMID:10381568; (TS23, RNA in situ) PMID:21267068
- Pax3: (TS21, RNA in situ) PMID:2022185; (TS20, RNA in situ) PMID:2022185
- Abcg1: (TS28, RT-PCR); (TS22, RNA in situ) PMID:14681479
- Ociad1: (TS21, immunohistochemistry) PMID:12889067
- Chrna4: (TS22, RNA in situ) PMID:14681479; (TS22, RNA in situ) PMID:17953485
- Pdlim4: (TS23, RNA in situ) PMID:21267068
- Slc1a2: (TS28, RT-PCR)
- Cnbp: (TS28, RT-PCR)
- Cdk6: (TS28, knock-in reporter) PMID:24194600
- Mymx: (TS23, western) PMID:28569755
- Syt5 (synaptotagmin V): (TS23, RNA in situ) PMID:21267068; (TS22, RNA in situ) PMID:14681479
- Dcn: (TS22, RNA in situ) PMID:14681479; (TS20, RT-PCR) PMID:19998061; 1 more
- Cxcr3: (TS28, RT-PCR)
- Rdh10: (TS22, RNA in situ) PMID:17849458
- Slc45a3: (TS28, knock-in reporter) PMID:24194600
- Gabrp: (TS28, RT-PCR)
- Aard: (TS28, knock-in reporter) PMID:24194600
- Dip2a: (TS28, knock-in reporter) PMID:26605542; (TS22, RNA in situ) PMID:14681479
- Flot2 (flotillin 2): (TS28, RT-PCR)
- Rela: (TS23, RNA in situ) PMID:21267068
- Pold1: (TS22, RNA in situ) PMID:14681479
- Hpcal4: (TS28, knock-in reporter) PMID:24194600
- Pde4dip: (TS22, RNA in situ) PMID:14681479
- Pcgf2 (polycomb group ring finger 2): (TS28, knock-in reporter) PMID:24194600
- Ptpn23 (protein tyrosine phosphatase, non-receptor type 23): (TS20, knock-in reporter) PMID:19378249
- Smarcd2: (TS28, knock-in reporter) PMID:24194600
- Taldo1: (TS22, RNA in situ) PMID:14681479
- Syt1 (synaptotagmin I): (TS22, RNA in situ) PMID:14681479; (TS23, RNA in situ) PMID:21267068
- Plk4: (TS28, RT-PCR)
- Pde7a: (TS22, RNA in situ) PMID:14681479
- Fgf10: (TS19, RNA in situ) PMID:22972661; (TS21, RT-PCR) PMID:26748348; 10 more
- Mag: (TS28, RT-PCR)
- Med21 (mediator complex subunit 21): (TS22, RT-PCR) PMID:38690566; (TS26, RT-PCR) PMID:38690566; 1 more
- Pnpo: (TS22, RNA in situ) PMID:14681479
- Cdh15: (TS22, RNA in situ) PMID:14681479
- Fgfr1: (TS20, RNA in situ) PMID:1667382; (TS20, RNA in situ) PMID:1321062; 3 more
- Kmt5c: (TS22, RNA in situ) PMID:14681479
- Ddt: (TS28, knock-in reporter) PMID:24194600
- Uchl3: (TS28, northern) PMID:10713173
- Pon2: (TS28, RT-PCR)
- Gpr173: (TS23, RNA in situ) PMID:21267068
- Rrm2: (TS22, RNA in situ) PMID:14681479
- Birc5: (TS22, RNA in situ) PMID:14681479
- Jak2: (TS28, RT-PCR)
- Pcbp3: (TS22, RNA in situ) PMID:14681479; (TS22, RNA in situ) PMID:12466854; 1 more
- Cbr1 (carbonyl reductase 1): (TS22, RNA in situ) PMID:12466854
- Pde6d: (TS22, RNA in situ) PMID:14681479
- Abcd2: (TS23, RNA in situ) PMID:21267068; (TS22, RNA in situ) PMID:14681479
- Met: (TS21, RNA in situ) PMID:28758209; (TS19, RT-PCR) PMID:11836782; 3 more
- Entpd4 (ectonucleoside triphosphate diphosphohydrolase 4): (TS22, RNA in situ) PMID:14681479
- Cs: (TS22, RNA in situ) PMID:17626619; (TS22, RNA in situ) PMID:14681479
- Bach1: (TS22, RNA in situ) PMID:14681479
- Frzb: (TS28, RT-PCR)
- Itga6 (integrin alpha 6): (TS28, RT-PCR)
- Ccn2: (TS26, RNA in situ) PMID:12712324
- Stk40: (TS26, western) PMID:27899448
- Smpd1: (TS22, RNA in situ) PMID:14681479
- Runx2: (TS22, RNA in situ) PMID:14681479
- Cd53: (TS28, RT-PCR)
- Cacnb2: (TS28, knock-in reporter) PMID:24194600
- Trmt112: (TS23, RT-PCR) PMID:22685353; (TS24, RNA in situ) PMID:22685353; 3 more
- Ephb2: (TS22, knock-in reporter) PMID:8947026; (TS22, RNA in situ) PMID:14681479; 1 more
- Parp11: (TS28, knock-in reporter) PMID:24194600
- Gata2: (TS22, RNA in situ) PMID:14681479
- Flg: (TS28, northern) PMID:11572870
- Crabp1: (TS22, RNA in situ) PMID:14681479; (TS20, RNA in situ) PMID:1966045; 2 more
- Epn3: (TS28, knock-in reporter) PMID:24194600
- Srpk3: (TS23, RT-PCR) PMID:17904117; (TS23, RNA in situ) PMID:21267068
- Lynx1 (Ly6/neurotoxin 1): (TS22, RNA in situ) PMID:14681479
- Etv4: (TS23, RNA in situ) PMID:9285689
- Polr2l: (TS22, RNA in situ) PMID:14681479
- Nf1: (TS28, RT-PCR)
- Grip2: (TS23, RNA in situ) PMID:21267068
- Mea1: (TS28, RT-PCR)
- Ndrg1: (TS28, knock-in reporter) PMID:24194600
- Msr1: (TS28, RT-PCR)
- Pms1: (TS28, knock-in reporter) PMID:24194600
- Nfs1: (TS22, RNA in situ) PMID:14681479
- Taf8: (TS28, knock-in reporter) PMID:24194600
- Lix1: (TS22, RNA in situ) PMID:14681479
- Ndufs1: (TS22, RNA in situ) PMID:14681479
- Top2a: (TS22, RNA in situ) PMID:14681479
- Ppm1g: (TS28, RT-PCR)
- Erbb2 (erb-b2 receptor tyrosine kinase 2): (TS21, immunohistochemistry) PMID:42060361; (TS21, western) PMID:42060361; 1 more
- AF357426 (snoRNA AF357426): (TS27, northern) PMID:19264764
- Acadm: (TS22, RNA in situ) PMID:14681479
- Avp: (TS22, RNA in situ) PMID:14681479; (TS22, RNA in situ) PMID:17953485
- Prc1: (TS22, RNA in situ) PMID:14681479
- Kras: (TS28, RT-PCR)
- Inpp4b: (TS22, RNA in situ) PMID:14681479
- Celsr2: (TS28, RT-PCR)
- Gabbr1: (TS28, knock-in reporter); (TS23, RNA in situ) PMID:21267068; 1 more
- Grm7: (TS28, knock-in reporter)
- Dvl3: (TS28, RT-PCR)
- Jsrp1: (TS28, western) PMID:12871958
- Sptlc3: (TS22, RNA in situ) PMID:14681479
- Socs1: (TS28, knock-in reporter) PMID:24194600
- Foxp2: (TS23, RNA in situ) PMID:21267068
- Axl: (TS28, knock-in reporter); (TS28, RT-PCR)
- Ckm: (TS23, RT-PCR) PMID:10669094; (TS21, RT-PCR) PMID:10669094; 3 more
- Panx1: (TS28, RT-PCR) PMID:31202927
- Enc1: (TS22, RNA in situ) PMID:14681479
- Gsn: (TS22, RNA in situ) PMID:14681479
- Sox5: (TS22, RNA in situ) PMID:14681479
- Sox4: (TS28, RT-PCR)
- Npnt: (TS23, RNA in situ) PMID:19944102; (TS24, RNA in situ) PMID:11546798
- Erf: (TS28, knock-in reporter) PMID:24194600
- Cd200r4: (TS28, knock-in reporter) PMID:24194600
- Fam184b: (TS23, RNA in situ) PMID:21267068
- Prkd1: (TS28, RT-PCR)
- Abcf2: (TS22, RNA in situ) PMID:14681479
- Tubb3: (TS26, immunohistochemistry) PMID:22024319
- Fus: (TS21, RNA in situ) PMID:12950080
- Aldh7a1: (TS22, RNA in situ) PMID:14681479
- Crebbp: (TS20, immunohistochemistry) PMID:11963968
- Dtna: (TS21, immunohistochemistry) PMID:15261837
- Phtf1 (putative homeodomain transcription factor 1): (TS28, knock-in reporter) PMID:24194600
- Tsc22d1: (TS22, RNA in situ) PMID:14681479
- Lpar4: (TS26, RNA in situ) PMID:20713964; (TS20, RNA in situ) PMID:20713964; 2 more
- Aebp1: (TS24, immunohistochemistry) PMID:15749083; (TS22, RNA in situ) PMID:14681479
- Dync1i2: (TS21, RNA in situ) PMID:10049579
- Dlg5: (TS28, knock-in reporter) PMID:24194600
- Bckdhb: (TS22, RNA in situ) PMID:14681479
- Dazap1: (TS22, RNA in situ) PMID:14681479
- Kpna4: (TS22, RNA in situ) PMID:14681479
- Micos13: (TS28, knock-in reporter) PMID:24194600
- Acly: (TS22, RNA in situ) PMID:14681479
- Lcat: (TS22, RNA in situ) PMID:14681479
- Csrp3: (TS23, RT-PCR) PMID:17904117
- Ywhae: (TS22, RNA in situ) PMID:14681479
- Pcdha: (TS22, RNA in situ) PMID:14681479
- Sox1: (TS28, RT-PCR)
- Rps29: (TS28, RT-PCR)
- Notch1: (TS28, RT-PCR); (TS21, RNA in situ) PMID:15882997
- Rian: (TS23, RT-PCR) PMID:21855964; (TS23, RT-PCR) PMID:19264764; 8 more
- Sema7a: (TS22, RNA in situ) PMID:14681479
- Atp5f1d: (TS22, RNA in situ) PMID:14681479
- Sln: (TS28, RT-PCR) PMID:25640239; (TS23, RNA in situ) PMID:21267068
- R3hdm1: (TS28, knock-in reporter) PMID:24194600
- Asl: (TS22, RNA in situ) PMID:14681479
- Klhl8: (TS28, knock-in reporter) PMID:24194600
- Slc2a4: (TS28, RT-PCR)
- Cnmd: (TS20, RT-PCR) PMID:25978185; (TS26, RT-PCR) PMID:25978185; 2 more
- Hoxc13: (TS28, RT-PCR) PMID:15454262; (TS26, RT-PCR) PMID:15454262; 1 more
- Gls: (TS22, RNA in situ) PMID:14681479
- Kdr: (TS24, immunohistochemistry) PMID:41015105; (TS28, RT-PCR)
- Ptprd: (TS22, RNA in situ) PMID:14681479
- Hdc: (TS22, RNA in situ) PMID:14681479
- Snhg11: (TS23, RNA in situ) PMID:21267068
- Bcat2: (TS22, RNA in situ) PMID:14681479
- Got2 (glutamatic-oxaloacetic transaminase 2, mitochondrial): (TS22, RNA in situ) PMID:14681479
- Htra2: (TS28, knock-in reporter) PMID:24194600
- Mdm2: (TS28, RT-PCR)
- Ntan1: (TS22, RNA in situ) PMID:14681479; (TS28, RT-PCR)
- Syt7: (TS22, RNA in situ) PMID:14681479
- Cdk5r1: (TS22, RNA in situ) PMID:14681479
- Rtn3: (TS23, RNA in situ) PMID:21267068
- Ddit3: (TS28, knock-in reporter) PMID:24194600
- Shh: (TS20, RNA in situ) PMID:9769173; (TS20, RNA in situ) PMID:10096602; 7 more
- Tle1: (TS22, RNA in situ) PMID:14681479
- Prkcz: (TS28, RT-PCR); (TS22, RNA in situ) PMID:14681479
- Eya1: (TS26, knock-in reporter) PMID:37181748; (TS19, RNA in situ) PMID:9006082
- Fam20a: (TS28, knock-in reporter) PMID:24194600
- Ppil1: (TS23, RNA in situ) PMID:21267068
- Pklr: (TS22, RNA in situ) PMID:14681479; (TS22, RNA in situ) PMID:17626619
- Bcl2l12: (TS28, knock-in reporter) PMID:24194600
- Madd: (TS23, RNA in situ) PMID:21267068
- Pdk1: (TS28, knock-in reporter) PMID:24194600
- Nub1: (TS28, knock-in reporter) PMID:24194600
- Tpi1: (TS22, RNA in situ) PMID:17626619; (TS22, RNA in situ) PMID:14681479
- Myf6: (TS21, RT-PCR) PMID:10669094; (TS25, RT-PCR) PMID:10669094; 3 more
- Tank (TRAF family member-associated Nf-kappa B activator): (TS28, RT-PCR)
- Akr1b1: (TS22, RNA in situ) PMID:14681479
- Chchd2: (TS23, RNA in situ) PMID:21267068
- Pdk3: (TS22, RNA in situ) PMID:14681479
- Actn2 (actinin alpha 2): (TS23, RT-PCR) PMID:17904117; (TS22, RNA in situ) PMID:14681479
- Tprg1l: (TS28, RT-PCR) PMID:18256694
- Ch25h (cholesterol 25-hydroxylase): (TS28, knock-in reporter) PMID:24194600
- Stmn3: (TS22, RNA in situ) PMID:14681479
- Gabra4 (gamma-aminobutyric acid type A receptor subunit alpha 4): (TS28, RT-PCR)
- Efemp2: (TS28, RT-PCR); (TS28, knock-in reporter)
- Abl1: (TS22, RNA in situ) PMID:14681479
- Pdhb: (TS22, RNA in situ) PMID:14681479
- Ap4e1: (TS28, knock-in reporter) PMID:24194600
- Plau: (TS22, RNA in situ) PMID:14681479
- Hes3: (TS22, RNA in situ) PMID:14681479
- Akap8: (TS22, RNA in situ) PMID:14681479
- Ctps2: (TS22, RNA in situ) PMID:14681479
- Itgb4: (TS28, RT-PCR)
- Gstm5: (TS22, RNA in situ) PMID:14681479
- Mgp: (TS22, RNA in situ) PMID:14681479
- Tle3: (TS22, RNA in situ) PMID:14681479
- Sdhc: (TS22, RNA in situ) PMID:14681479; (TS22, RNA in situ) PMID:17626619
- Plce1: (TS23, RNA in situ) PMID:12752375; (TS20, RNA in situ) PMID:12752375
- Per2: (TS22, RNA in situ) PMID:14681479
- Atp5mg: (TS22, RNA in situ) PMID:14681479
- Plekha4: (TS23, RNA in situ) PMID:21267068
- Anxa8: (TS28, western) PMID:17082908; (TS28, northern) PMID:17082908
- Smpd3: (TS22, RNA in situ) PMID:14681479
- Abcb1a: (TS28, RT-PCR)
- Pip5k1a: (TS22, RNA in situ) PMID:14681479
- Chrna1: (TS25, RT-PCR) PMID:11926244; (TS21, RT-PCR) PMID:11926244; 4 more
- Tm7sf3: (TS22, RNA in situ) PMID:14681479
- Map4k3: (TS22, RNA in situ) PMID:14681479
- Fgf22: (TS20, RT-PCR) PMID:26748348; (TS22, RT-PCR) PMID:26748348; 2 more
- Abcg4: (TS22, RNA in situ) PMID:14681479
- Cygb: (TS28, knock-in reporter) PMID:24194600
- Efna1 (ephrin A1): (TS22, RNA in situ) PMID:14681479
- Ube4b: (TS28, western) PMID:22174917; (TS22, RNA in situ) PMID:14681479
- Gan: (TS22, RNA in situ) PMID:14681479
- Ilk: (TS28, RT-PCR)
- Fgf7: (TS22, RNA in situ) PMID:14681479; (TS19, RT-PCR) PMID:26748348; 3 more
- E2f4: (TS22, RNA in situ) PMID:14681479; (TS20, western) PMID:10853823; 1 more
- Arx (aristaless related homeobox): (TS22, RNA in situ) PMID:14681479; (TS22, RNA in situ) PMID:17953485
- Flot1: (TS22, RNA in situ) PMID:14681479
- Cfap298 (cilia and flagella associate protien 298): (TS22, RNA in situ) PMID:12466854
- Prnp: (TS23, RNA in situ) PMID:21267068; (TS24, RNA in situ) PMID:1353438; 1 more
- Atp5pf (ATP synthase peripheral stalk subunit F6): (TS22, RNA in situ) PMID:12466854; (TS22, RNA in situ) PMID:14681479
- Abca8b: (TS28, knock-in reporter) PMID:24194600; (TS22, RNA in situ) PMID:14681479
- Lamb3: (TS28, RT-PCR)
- Fjx1: (TS22, RNA in situ) PMID:16145673; (TS28, knock-in reporter) PMID:24194600
- Syt4 (synaptotagmin IV): (TS22, RNA in situ) PMID:14681479
- Gpank1: (TS28, knock-in reporter) PMID:24194600
- Cck: (TS28, RT-PCR)
- Tmem97: (TS28, knock-in reporter) PMID:24194600
- Hgf: (TS21, RNA in situ) PMID:28758209; (TS25, RT-PCR) PMID:11836782; 5 more
- Foxa2: (TS28, immunohistochemistry) PMID:15567715; (TS19, RNA in situ) PMID:8187630; 3 more
- Pwwp3a: (TS23, RNA in situ) PMID:21267068
- Sacm1l (SAC1 suppressor of actin mutations 1-like (yeast)): (TS28, knock-in reporter) PMID:24194600
- Sdhb: (TS22, RNA in situ) PMID:17626619; (TS22, RNA in situ) PMID:14681479
- Lypd6b: (TS28, knock-in reporter) PMID:24194600
- Nfil3: (TS28, knock-in reporter) PMID:24194600
- Mgat2: (TS22, RNA in situ) PMID:14681479
- Lrrcc1: (TS28, knock-in reporter) PMID:24194600
- Krt6a: (TS21, immunohistochemistry) PMID:25704602; (TS27, RT-PCR) PMID:27287879; 1 more
- Arih2: (TS28, knock-in reporter) PMID:24194600
- Meox2: (TS21, RNA in situ) PMID:9118475; (TS23, immunohistochemistry) PMID:9118475; 1 more
- Htr1f (5-hydroxytryptamine (serotonin) receptor 1F): (TS28, RT-PCR)
- Dgkq: (TS19, immunohistochemistry) PMID:24079595; (TS28, knock-in reporter) PMID:24194600; 1 more
- Map3k5: (TS22, RNA in situ) PMID:14681479
- Il13: (TS28, knock-in reporter) PMID:24194600
- Dcx: (TS25, immunohistochemistry) PMID:18231966
- Gp9: (TS28, knock-in reporter) PMID:24194600
- Slc26a2: (TS28, RT-PCR)
- Cacna2d3: (TS28, RT-PCR)
- Lmod2: (TS23, RNA in situ) PMID:17904117; (TS23, RT-PCR) PMID:17904117
- Mafb: (TS22, RNA in situ) PMID:14681479
- Tnnc2: (TS21, RT-PCR) PMID:10669094; (TS25, RT-PCR) PMID:10669094; 2 more
- Apobec2: (TS23, RNA in situ) PMID:21267068
- Faim2: (TS28, RT-PCR)
- Il33: (TS28, knock-in reporter) PMID:24194600
- Tmem176b: (TS22, RNA in situ) PMID:14681479
- Igf1: (TS22, RNA in situ) PMID:14681479
- Cbx5 (chromobox 5): (TS28, knock-in reporter) PMID:22670227; (TS22, RNA in situ) PMID:14681479
- Dusp14 (dual specificity phosphatase 14): (TS22, RNA in situ) PMID:14681479
- Wnt16: (TS22, RNA in situ) PMID:14681479
- Lce1h: (TS23, RT-PCR) PMID:15454262; (TS26, RT-PCR) PMID:15454262; 1 more
- Htr3a: (TS28, RT-PCR)
- Sgcg: (TS23, RNA in situ) PMID:21267068
- Rwdd2b: (TS21, RNA in situ) PMID:10729227
- Opn1sw: (TS28, RT-PCR)
- Hacl1: (TS28, knock-in reporter) PMID:24194600
- Fzd4 (frizzled class receptor 4): (TS28, knock-in reporter) PMID:24194600; (TS22, RNA in situ) PMID:14681479
- Gng3: (TS23, RNA in situ) PMID:21267068
- Nxn: (TS28, knock-in reporter) PMID:24194600
- Bacc1: (TS28, knock-in reporter) PMID:24194600
- Ndn: (TS24, knock-in reporter) PMID:10508517; (TS22, RNA in situ) PMID:14681479
- Slc7a8 (solute carrier family 7 (cationic amino acid transporter, y+ system), member 8): (TS28, RT-PCR)
- Dars1: (TS22, RNA in situ) PMID:14681479
- Atp6v0c (ATPase, H+ transporting, lysosomal V0 subunit C): (TS22, RNA in situ) PMID:14681479
- Med15: (TS26, RT-PCR) PMID:38690566; (TS28, RT-PCR) PMID:38690566; 1 more
- Fgf14: (TS19, RT-PCR) PMID:26748348; (TS22, RT-PCR) PMID:26748348; 2 more
- Stam2 (signal transducing adaptor molecule (SH3 domain and ITAM motif) 2): (TS24, knock-in reporter) PMID:22143071; (TS24, RNA in situ) PMID:22143071; 4 more
- Usp10: (TS28, RT-PCR)
- Gopc (golgi associated PDZ and coiled-coil motif containing): (TS28, knock-in reporter) PMID:24194600
- Chrd: (TS22, RNA in situ) PMID:14681479; (TS23, RNA in situ) PMID:10767089; 1 more
- Pgrmc1 (progesterone receptor membrane component 1): (TS22, RNA in situ) PMID:14681479
- Cpa3 (carboxypeptidase A3, mast cell): (TS28, knock-in reporter) PMID:24194600
- Pigq: (TS22, RNA in situ) PMID:14681479
- N4bp3: (TS28, knock-in reporter) PMID:24194600
- Aldoc: (TS22, RNA in situ) PMID:17626619; (TS28, knock-in reporter) PMID:24194600
- Opcml: (TS23, RNA in situ) PMID:21267068
- Prss12: (TS28, RT-PCR)
- Tec (tec protein tyrosine kinase): (TS26, RNA in situ) PMID:9419413
- Actc1: (TS22, RNA in situ) PMID:14681479
- Pld1: (TS22, RNA in situ) PMID:14681479
- Hadh: (TS28, RT-PCR)
- Grm3: (TS28, RT-PCR); (TS22, RNA in situ) PMID:14681479; 1 more
- Pkm: (TS22, RNA in situ) PMID:17626619; (TS22, RNA in situ) PMID:14681479
- Aff4: (TS22, RNA in situ) PMID:14681479
- Farsb (phenylalanyl-tRNA synthetase, beta subunit): (TS22, RNA in situ) PMID:14681479
- Igf2: (TS27, RT-PCR) PMID:11923202; (TS27, RT-PCR) PMID:11231066; 7 more
- Galnt17: (TS28, knock-in reporter) PMID:24194600; (TS22, RNA in situ) PMID:14681479
- Bcl10: (TS23, RNA in situ) PMID:10187770
- Ccdc33: (TS28, knock-in reporter) PMID:24194600
- Krt36: (TS28, RT-PCR) PMID:15454262; (TS23, RT-PCR) PMID:15454262; 1 more
- Llgl1 (LLGL1 scribble cell polarity complex component): (TS22, RNA in situ) PMID:14681479
- B4gat1: (TS28, knock-in reporter) PMID:24194600
- Sv2c: (TS22, RNA in situ) PMID:14681479
- Gsc: (TS20, RNA in situ) PMID:8101169; (TS22, RNA in situ) PMID:14681479; 2 more
- Cdk8: (TS28, RT-PCR) PMID:38690566; (TS26, RT-PCR) PMID:38690566; 1 more
- Lypd3 (Ly6/Plaur domain containing 3): (TS28, knock-in reporter) PMID:24194600
- Cyp1b1: (TS22, RNA in situ) PMID:14681479
- Atf6b: (TS28, knock-in reporter) PMID:24194600
- Hey2: (TS25, RT-PCR) PMID:29155305
- Htr7: (TS28, RT-PCR)
- Myc: (TS22, RNA in situ) PMID:2911736
- Oprd1: (TS28, RT-PCR)
- Tiparp: (TS28, knock-in reporter) PMID:24194600
- Fars2: (TS22, RNA in situ) PMID:14681479
- Nampt: (TS28, knock-in reporter) PMID:24194600
- Ttn: (TS23, RT-PCR) PMID:17904117
- Pde1b: (TS28, RT-PCR); (TS22, RNA in situ) PMID:17953485; 1 more
- Mtmr1: (TS28, RT-PCR)
- Mcm5: (TS22, RNA in situ) PMID:14681479
- Smpd2 (sphingomyelin phosphodiesterase 2, neutral): (TS22, RNA in situ) PMID:14681479
- Enpp2: (TS22, RNA in situ) PMID:14681479; (TS22, RNA in situ) PMID:10473125

Structure: tongue
Identifier: EMAPA:17185
Parent terms: part of pharynx; part of gustatory system
Child terms with annotated genes: lingual swelling (12); occipital myotome (6); tongue epithelium (295); tongue mesenchyme (116); tongue muscle (453); intermolar eminence (13); median fibrous septum (1); frenulum (12); tongue papillae (90); taste bud (24); tongue vascular element (3); tongue papillary placode (11); tongue anterior part (9)
